Organism: Drosophila melanogaster
Source: FlyEnrichr library GO Biological Process GeneRIF
Set type: genes linked to the term through PubMed papers that mention both

Genes (13):
- 192347
- ArfGAP1 (ADP-ribosylation factor GTPase activating protein 1)
- Atg2 (Autophagy-related 2)
- Egfr (Epidermal growth factor receptor)
- eya (eyes absent)
- g (garnet)
- G9a (G9a)
- gl (glass)
- ninaE (neither inactivation nor afterpotential E)
- OSCP1 (Organic solute carrier partner 1)
- pug (pugilist)
- Rab11 (Rab11)
- wg (wingless)

Gene list: eye pigment biosynthetic process (GO:0006726)
